# colon signet ring adenocarcinoma

Organism: Xenopus tropicalis
Source: Alliance of Genome Resources disease annotations
Evidence codes: IEA electronic annotation

Associated genes (1):
- runx1 (RUNX family transcription factor 1): marker via orthology, IEA based on RUNX1 (Hsa)

Identifier: DOID:3033
Synonyms: colonic signet ring adenocarcinoma
Parent terms: is a colon adenocarcinoma; is a signet ring cell adenocarcinoma
